Organism: Homo sapiens
Source: Harmonizome dataset GO Molecular Function Annotations
Set type: molecular function
Association: gene-molecular function associations from curated gene annotations
Measurement: association by literature curation

Genes (7):
- SLC36A2 (solute carrier family 36 member 2)
- SLC38A5 (solute carrier family 38 member 5)
- SLC32A1 (solute carrier family 32 member 1)
- SLC6A9 (solute carrier family 6 member 9)
- SLC36A3 (solute carrier family 36 member 3)
- SLC6A5 (solute carrier family 6 member 5)
- SLC36A1 (solute carrier family 36 member 1)

Gene set: glycine transmembrane transporter activity
Catalysis of the transfer of glycine from one side of a membrane to the other. Glycine is aminoethanoic acid. (Gene Ontology, GO_0015187)
Link: http://amigo.geneontology.org/amigo/term/GO:0015187
